Organism: Candida albicans SC5314
Source: Candida Genome Database phenotype annotations

Genes whose perturbation gives this phenotype (1):
- SCH9 (serine/threonine protein kinase): null, homozygous diploid, classical genetics PMID:20345900

Phenotype: ionic stress resistance: decreased (potassium chloride)
Parent terms: is a ionic stress resistance: decreased
